GOBP_SMALL_GTPASE_MEDIATED_SIGNAL_TRANSDUCTION
Mus musculus, MSigDB 2026.2.Mm, GO biological process

small GTPase-mediated signal transduction

Exact source: GO:0007264

Members (454):
Gpr4, Rhog, Ripor1, Rassf1, Igf1, Arhgef15, Arhgap17, Bcar3, Ksr2, Rasal3, Rgl2, Arhgap8, Ngf, Myoc, Trp53, Arhgap31, Fnta, Adgrg1, Fxr1, Mapkap1, Dvl2, Ssx2ip, Csf1, Rab21, Wnt5a,
Stard8, Stk19, Cgnl1, Srgap1, Dennd4a, Git2, Nradd, Arhgap28, Abl2, Arhgap33, Arf6, Dvl3, Exph5, Rabl3, Ralb, Rab39, Rasa4, Arhgap15, Pin1rt1, Mmd2, Gpr55, Aif1, Dbnl, Rab33b, Cbl,
Dgki, Ophn1, Trim67, Arhgef10l, Stmn3, Cdc42, Wnt4, Net1, Chml, Tax1bp3, Rasgrf1, Spry1, Adra1a, Musk, Cyth1, Cdkn2a, Abi2, Cdc42bpa, Kbtbd6, Nkiras2, Arhgap30, Adrb1, Ntrk1, Flcn, Brap,
Arhgap19, Kctd10, Cdh2, Bnip2, Sipa1l1, Wasf1, Cul3, Arhgap42, Fbxo8, Rasip1, Gna12, Ccdc125, Pth, Cyrib, Robo1, Pdgfrb, Stard13, Nras, Apoc3, Sdcbp, Adcyap1r1, Arhgdig, Synpo2, Dock9, Vav3,
Eps8l2, Tnk1, Lipa, Itpkb, Diras2, Nfix, Baiap2, Syngap1, Arhgef16, Arhgap20, Ephb2, Vav2, Ralgapa2, Gbf1, Arhgef5, Sipa1, Cyth4, Arfgef2, Apoa1, Dok7, Usp50, Kif14, Arhgef7, Rasl12, Rasal1,
Madd, Cavin4, Dock3, Abra, Phactr4, Rabif, Rab12, Lpar1, Rabgef1, Hras, Ccdc88c, Tgm2, Klk1b4, Plxnb1, Cdc42ep1, Kank1, Dennd3, Tiam2, Dock10, Rfxank, Arhgef3, Sgsm3, Ralgapa1, Rhoa, Adra1b,
Dennd4c, Rhou, Fgf10, Cyth2, Arfgef1, Tgfb2, Rap2b, Pdpn, Epo, Brk1, Arap3, Rapgef4, Dok1, Gna13, Elmo1, Dnaja3, Vangl2, Ogt, Rap2c, Arhgap25, Diras1, Cadm4, Camk2d, Agtr1b, Flot1,
Nucb2, Arhgef28, Cdkl5, Arhgap29, Rufy1, Rapgef3, Csnk1a1, Met, Src, Rab9, Arhgap1, Rab30, Grb2, Sh2d3c, Chm, Mapre2, Racgap1, Celsr1, Rock2, Grin2a, Rgl1, Amot, Plk2, Cdc42ep4, Arhgap24,
Rasa2, Itga3, Mcf2l, Stmn1, F2rl1, Rasa3, Dock2, Abr, Sos2, Rasgrp1, Cdh13, Gabarap, Map2k1, Ccna2, Sipa1l3, Kctd13, Lztr1, Eras, F11r, Lrp4, Rap1b, Vav1, Rab39b, Slit2, Notch2,
Ccr7, Sema4d, Pecam1, Sh3bp1, Arhgap18, Dock7, Reln, Cdc42se1, Crkl, Dok2, Iqgap3, Ralgps1, Heg1, Uso1, Grap, Lrrk2, Ywhaq, Rap2a, F2r, Dock1, Garre1, Git1, Picalm, Rasgrp3, Bcr,
Chordc1, Rab3gap1, Rit1, Ralgds, Rab15, Itsn1, Rac1, Tiam1, Dock11, Rab9b, Nucb1, Rapgef6, Psd, Prag1, Arhgef18, Arhgef11, Apoe, Rab4a, Was, Nisch, Arhgap35, Cdc42ep3, 1700006A11Rik, Ripor2, Sos1,
Nup62, Cdkn1a, Rras2, Dag1, Rerg, Syde1, Rapgef1, G3bp2, Cyth3, Arhgap44, Eps8l3, Agtr1a, Spry2, Pin1, Cdc42ep5, Tagap, Cdc42ep2, Arhgdib, Dynlt1b, Cdk2, Plce1, Ksr1, Hmox1, Rgl3, Eps8l1,
Cyfip1, Wasf2, Agrn, Map4k4, Arhgap40, Rap1a, Cnksr1, Lpar2, Ctnnal1, Usp8, Eps8, Gdi2, Rapgef2, Dock8, Arfgef3, Rap1gap, Arrb1, Dennd4b, Cdc42se2, Arhgap27, Foxm1, Dennd1a, Lat, Col1a2, Rasgrp2,
Frmd7, Lama1, Iqsec3, Kras, Rasgef1c, Ccdc88a, Rras, Arhgef2, Fbp1, Nrg1, Dock5, Auts2, Synj2bp, Abca1, Ulk1, Sipa1l2, Iqsec1, Myo9b, Ntn1, Hacd3, Dab1, Plcd4, Rock1, Dock4, Tsc2,
Arhgap22, Cxcl13, Gm14137, Ednra, Crk, Csnk1e, Farp1, Rasgrp4, Gmip, Kank2, Gdi1, Chn1, Erbb2, Scai, Arl3, Arhgap32, Rac3, Pik3cg, Rb1, Nkiras1, Psd3, Rasgef1b, Psd4, Pik3cb, Stambp,
Mras, Arhgap12, Itgb1, Cd2ap, Spry4, Itgav, Dnm2, Rasgef1a, Rap1gap2, Arhgdia, Rtn4, Dok3, Rab33a, Psd2, Nrp1, Nf1, Rtkn, Dock6, Kbtbd7, Ppp2cb, Ngfr, Rtn4r, Grin2b, Arhgap45, Col3a1,
Arhgap5, Akap13, Nckap1, Mfn2, Farp2, Ralgapb, Bcl6, Arhgef10, Rheb, Fermt2, Micall2, Rab35, Arl6, Tnfaip1, Rapgefl1, Synpo2l, Als2, Pkp4, Rala, Rhoj, Rsu1, Sirt6, Plaat1, Rhebl1, Garnl3,
Timp2, Icmt, Arfgap1, Wnk1, Arhgef9, Dab2ip, Ralbp1, Shtn1, Rapgef5, Kitl, Arhgef12, Rdx, Mapkapk5, Rasgrf2, Rit2, Ccl19, Shoc2, Dgkz, Iqsec2, Kndc1, Notch1, Sh2b2, Abl1, Rab4b, Tns3,
Cdon, Dhcr24, Dlc1, Ralgps2
